Organism: Mus musculus
Source: miEAA, GO Annotations indirect mature

microRNAs (3):
mmu-miR-340-5p, mmu-miR-743a-3p, mmu-miR-743b-3p

microRNA set: glycerol biosynthetic process (GO:0006114)
